Set: ESRRB
Species: Homo sapiens
Database: Harmonizome dataset ChEA Transcription Factor Targets
Description: estrogen-related receptor beta. This gene encodes a protein with similarity to the estrogen receptor. Its function is unknown; however, a similar protein in mouse plays an essential role in placental development. [provided by RefSeq, Jul 2008] (NCBI Entrez Gene Database, 2103)
Link: http://www.ncbi.nlm.nih.gov/gene/2103
Set type: transcription factor
Association: target gene-transcription factor associations from low-throughput or high-throughput transcription factor functional studies
Measurement: association by data aggregation

Genes (1381):
A4GALT, AAAS, AARS2, AASDH, AASS, ABAT, ABCB10, ABCB6, ABCB8, ABCB9, ABHD11, ABHD17C, ABHD2, ABI3, ABR, ABTB2, ACADL, ACADS, ACAT1, ACER3, ACO1, ACOT13, ACSS2, ACTN2, ACTN3,
ACTR3B, ACTR6, ACVR2A, ACYP2, ADAR, ADCK1, ADISSP, ADORA1, ADORA2A, ADSL, ADSS2, AFAP1L2, AFG3L1P, AFG3L2, AGA, AGGF1, AGL, AGPAT2, AGPS, AHR, AIG1, AK2, AK3, AKAP1, AKAP19,
AKT1, ALAS1, ALDH1A3, ALDH1L1, ALDH5A1, ALDOA, ALKBH2, ALKBH4, ALOX12, ALOX12P2, ALPG, ALPL, ALYREF, AMD1P2, AMPH, ANKMY1, ANKMY2, ANKRD13A, ANKRD13D, ANKRD16, ANKRD28, ANKRD40, ANLN, ANXA5, ANXA6,
AP1B1, AP1M2, AP3B2, AP4S1, APBB1, APLP2, APOBEC2, APOC1, APOF, AQP3, ARIH1, ARK2N, ARL10, ARL5A, ARL8B, ARMC1, ARMC8, ASAH1, ASAP3, ASPA, ASPH, ASPHD2, ASPM, ATAD1, ATAD3A,
ATCAY, ATG10, ATG4D, ATP11B, ATP1A3, ATP1B1, ATP2A2, ATP2B1, ATP2B3, ATP5F1A, ATP5F1B, ATP5F1C, ATP5F1D, ATP5F1E, ATP5MC2, ATP5MC3, ATP5ME, ATP5MF, ATP5MJ, ATP5MK, ATP5PO, ATP6V1C1, ATP7B, ATP8B1, ATP8B3,
ATPAF1, ATRNL1, ATXN1, AUH, AZI2, AZIN2, B3GNT2, B3GNT9, B4GALT1, B4GALT5, BASP1, BAX, BAZ2A, BCAM, BCAN, BCL3, BCL7A, BCLAF3, BCR, BHLHA9, BHLHE23, BICD2, BIRC3, BLCAP, BLOC1S5,
BLTP2, BLTP3B, BLVRA, BMERB1, BMP2K, BNIP1, BOLA3, BPNT2, BRD2, BRI3BP, BRK1, BRME1, BRSK2, BTBD1, BTBD6, BUB1B, C10orf53, C11orf16, C11orf68, C16orf90, C1orf54, C1QA, C1QBP, C1QL4, C2CD2,
C3orf62, CABCOCO1, CABP7, CACNA2D2, CADM2, CALM2, CALM3, CAMK2N1, CAMTA1, CANX, CAPRIN1, CARD10, CARNMT1, CASP3, CASZ1, CAVIN1, CAVIN3, CBFA2T2, CBFB, CBX3, CBX7, CC2D1A, CCDC106, CCDC185, CCDC32,
CCDC68, CCDC85A, CCDC87, CCDC93, CCKBR, CCN2, CCNB2, CCNJL, CCNQ, CCPG1, CCSAP, CCT4, CD320, CD38, CD79B, CDAN1, CDC37L1, CDC45, CDCA5, CDH3, CDHR5, CDIP1, CDK16, CDKL2, CDKL5,
CDKN1C, CDNF, CDS1, CDS2, CDV3, CDX1, CEND1, CEP126, CEP68, CERS1, CERT1, CFAP20DC, CFL1, CHCHD10, CHCHD3, CHCHD4, CHCHD7, CHD1L, CHD4, CHD5, CHKB, CHP1, CHPT1, CHST8, CHURC1,
CIAO2A, CIAO2B, CIAPIN1, CIC, CIDEA, CISD1, CISH, CKAP4, CKB, CLASRP, CLIP2, CLPSL2, CLTC, CLUH, CLVS2, CLYBL, CMC2, CMTM4, CNIH4, CNN2, CNNM3, COA5, COA7, COBLL1, COL18A1,
COMT, COMTD1, COQ10A, COQ5, COQ7, COQ9, COX10, COX11, COX14, COX4I1, COX5A, COX5B, COX6A1, COX6C, COX7A1, COX7A2, COX7A2L, COX7C, COX8A, CPE, CPLANE2, CPN1, CPNE5, CPNE7, CPPED1,
CPT1A, CPZ, CRABP1, CRAT, CRHBP, CRIP2, CRK, CRMP1, CRTAP, CSF2RA, CSNK1D, CSRP2, CTNNA1, CTNND2, CTSA, CTSB, CTSZ, CUL7, CWC15, CWH43, CX3CL1, CXCL11, CXCL12, CYB5B, CYB5R1,
CYC1, CYP2U1, CYP46A1, CYTH3, DACT2, DAZAP2, DBI, DBN1, DCT, DCUN1D2, DDAH2, DDI2, DDR1, DDT, DEDD, DENND2B, DENND2C, DENND3, DENND4C, DEPDC5, DES, DFFA, DGAT1, DGKE, DHRS7,
DHRS7B, DHX15, DHX35, DIPK1B, DIRAS1, DKK1, DLAT, DLD, DLST, DLX3, DLX4, DMTN, DNAAF5, DNAAF9, DNAJA2, DNAJC11, DNAJC15, DNAJC2, DNAJC27, DNAJC28, DNAJC5, DNAL4, DNM1L, DPYS, DSN1,
DUSP2, DZANK1, E2F2, ECEL1, ECSIT, EDIL3, EEF1A2, EEF2, EEF2K, EFNA4, EFR3A, EGFR, EHD1, EIF2B4, EIF3A, EIF3L, EIF4A2, EIF4E, EIF4E2, EIF4E3, EIF5, ELAVL1, ELAVL2, ELOVL7, EMC3,
EMILIN3, ENDOG, ENO2, ENOPH1, ENPP3, ENPP4, EOMES, EPAS1, EPB41L3, EPB41L4A, EPHX2, EPHX4, EPM2AIP1, EPN1, EPS15L1, ERF, ERO1A, ETFA, ETFB, ETFRF1, EVA1B, EVX1, EXOC6, EYA3, FA2H,
FAAH, FABP3, FAF1, FAHD1, FAM114A2, FAM171A1, FAM216A, FAM81A, FASTK, FBH1, FBXL22, FBXO21, FBXO22, FBXO34, FBXO41, FBXO43, FBXO44, FCHO1, FGF18, FHOD3, FKBP3, FLAD1, FLNB, FLT3, FMNL1,
FN3K, FNDC10, FOXH1, FOXO6, FOXR1, FOXRED1, FSCN1, FSCN2, FSD1L, FUNDC2, FUT8, FUT9, FXN, FXYD2, FZD5, FZD8, GAA, GABRD, GALC, GALT, GANC, GAPVD1, GARS1, GAS2, GAS2L1,
GAS6, GCA, GDF15, GDI2, GFM1, GGNBP2, GIPC2, GLB1, GLI1, GLP1R, GLRX, GLRX5, GLS, GMCL1, GMPS, GNA12, GNAI1, GNB5, GNG13, GNG5, GOLGA4, GOLGA5, GOLPH3, GOLT1A, GPBP1L1,
GPC1, GPR12, GPR157, GPR162, GPX4, GRIN2C, GRIN2D, GRM4, GRPEL1, GRSF1, GSX1, GTPBP6, GYPC, GZF1, H1-2, H6PD, HABP4, HACL2, HAGHL, HAPLN4, HASPIN, HAUS4, HAUS8, HCFC1R1, HCFC2,
HCN3, HDAC11, HDDC3, HDHD2, HEG1, HEMK2, HES3, HIBADH, HIC1, HIGD1A, HIVEP3, HMGCLL1, HMGN3, HOXA11, HOXA5, HOXB1, HPDL, HRH2, HRK, HS3ST6, HSD17B4, HSDL2, HSF1, HSF2, HSPBAP1,
HSPD1, HTR1A, HTR3B, ICAM4, ICOSLG, ID3, IDH1, IDH3A, IDH3B, IGSF9B, IL17RD, IMMT, INIP, INPPL1, INSM2, IP6K2, IPO11, IPO7, IQGAP3, IRX2, IST1, ITGB3, ITM2B, ITPRIPL2, ITSN1,
IWS1, JAGN1, JAKMIP1, JHY, JMJD4, KANK1, KANK4, KANSL3, KAZN, KCNAB3, KCNC2, KCNG3, KCNK1, KCNQ3, KCNS2, KCP, KCTD7, KCTD8, KGD4, KHSRP, KIDINS220, KIF16B, KIF18A, KIF23, KIF3B,
KIF5C, KLHDC2, KLHDC7A, KLHDC8A, KLHL23, KLHL24, KLHL42, KLHL9, KPNA1, KPNB1, KRT80, KRTCAP3, KYNU, LACC1, LAMC2, LAMC3, LBX1, LDLRAD2, LDLRAP1, LEFTY2, LEKR1, LENG8, LETM1, LGALS3, LGALSL,
LGI3, LGR5, LHFPL7, LHX2, LIF, LIN7B, LMBRD1, LMO2, LNPEP, LONP2, LPIN1, LRP10, LRP5, LRPPRC, LRRC2, LRRC20, LRRC34, LRRC47, LRRC7, LRRC9, LRRFIP1, LRRN4, LST1, LTBP1, LY6G5C,
LYNX1, LYPD6B, LYRM4, LYRM7, LYSMD3, MACROD1, MAEA, MAEL, MAFG, MAGEB3, MAGI1, MANBA, MANSC1, MAP2K5, MAP3K1, MAP4, MAP4K2, MAP7D2, MAPK1IP1L, MAPK8IP2, MAPK8IP3, MAPK9, MAPKAPK2, MAPT, MASP2,
MAT2B, MATK, MATN1, MBD2, MBD3, MBNL1, MC3R, MCEE, MCEMP1, MCFD2, MCRIP2, MDH1, MDH2, ME3, MEAF6, MED13, MESP1, MFN1, MFN2, MGAT4B, MGRN1, MGST3, MIB2, MIDN, MIER1,
MIMS1, MIMS2, MINK1, MKKS, MKX, MLLT1, MLLT6, MMAA, MME, MMP15, MMP24, MND1, MOB2, MOCOS, MPC2, MPIG6B, MPV17L, MRPL12, MRPL15, MRPL20, MRPL34, MRPL36, MRPL4, MRPL40, MRPL42,
MRPL44, MRPL47, MRPL58, MRPS2, MRPS25, MRPS28, MRPS30, MRPS33, MRPS35, MRPS5, MRS2, MSANTD1, MSI1, MSX2, MT3, MTA3, MTCH1, MTFP1, MTG1, MTMR7, MTOR, MTPAP, MTRES1, MTUS1, MTX2,
MUL1, MUTYH, MYBPH, MYH9, MYO5C, MYRIP, N4BP3, NAA25, NAA50, NAAA, NACC1, NAGS, NAP1L4, NAPRT, NCAPD2, NCCRP1, NCK1, NCOA1, NCOA2, NCS1, NDRG2, NDRG3, NDRG4, NDST2, NDUFA12,
NDUFA2, NDUFA3, NDUFA5, NDUFA6, NDUFA9, NDUFAB1, NDUFAF4, NDUFB10, NDUFB2, NDUFB5, NDUFB8, NDUFB9, NDUFC1, NDUFS1, NDUFS2, NDUFS3, NDUFS4, NDUFS5, NDUFS6, NDUFS8, NDUFV1, NDUFV2, NEFH, NEFL, NEURL2,
NF2, NFE2L2, NFS1, NGF, NHEJ1, NHERF2, NHSL3, NIBAN2, NINJ1, NIPAL1, NIPSNAP1, NIPSNAP2, NKX3-2, NLGN2, NLGN3, NLN, NLRX1, NMD3, NMNAT3, NNT, NOP53, NOTCH4, NOTUM, NPHS1, NPR3,
NR0B2, NR4A3, NRIP3, NRSN2, NSD1, NSUN4, NT5C, NT5M, NTAN1, NTMT1, NTNG2, NUAK2, NUB1, NUDT1, NUDT12, NUDT19, NUDT8, NUP133, NXNL2, NXPH3, OAF, ODC1, OGA, OGDH, OGDHL,
OGFOD3, OLFM1, OMP, ONECUT1, OPN3, OR10AD1, OR10S1, OSBPL11, OSTM1, OTX1, OXA1L, OXCT1, OXNAD1, PAFAH1B2, PAICS, PALM3, PAM16, PAQR7, PAQR9, PARD3, PARP12, PARP16, PARVB, PAX1, PCMTD1,
PCNX1, PCOLCE, PCSK7, PCYT2, PDCD10, PDCL2, PDE11A, PDE3A, PDE8B, PDGFC, PDHB, PDSS1, PDXK, PEX12, PGAM1, PGAM2, PGAP4, PGM2, PHACTR1, PHB1, PHETA1, PHLDA3, PHLDB2, PHYHD1, PI4KA,
PIGF, PIGW, PIGX, PIGY, PIM1, PIMREG, PIP4P2, PITPNA, PJA2, PKP4, PLA2G12A, PLAA, PLAAT1, PLAU, PLBD1, PLEKHA1, PLEKHB2, PLEKHG1, PLPPR4, PLSCR2, PLXDC1, PLXNA4, PM20D2, PMF1, PMM1,
PNKD, PNPLA8, POC1A, PODXL, POFUT2, POLDIP2, POLG, POLR2M, POLRMT, PON3, POPDC1, PPA2, PPDPF, PPIF, PPM1K, PPP2R2D, PPP2R5A, PPP4R3A, PPTC7, PRADC1, PRDX1, PRDX3, PRDX6, PRELID3B, PRICKLE3,
PRKAA2, PRMT1, PROCA1, PROM1, PROM2, PRPH, PRR3, PRX, PSAP, PSTPIP1, PTCD2, PTGES2, PTGFRN, PTHLH, PTPN3, PTPN9, PURA, PUS1, PYGM, QRSL1, QSOX2, RAB14, RAB23, RAB28, RAB33B,
RAB34, RAB35, RAB3A, RAB4A, RAB5IF, RAB6B, RABAC1, RAC2, RAC3, RAD23B, RAD51, RAD54L, RALGAPB, RALGPS1, RANBP1, RANGRF, RAP1GAP, RASA4, RASGRP1, RASL11A, RASSF5, RAVER2, RBCK1, RBFOX1, RBM45,
RBPMS2, RCAN1, RCC1, RCC1L, RCHY1, RCOR3, RCSD1, RDH13, RDH14, REEP3, RELT, RETREG1, RETSAT, REV3L, RFX1, RFXAP, RGS7, RGS7BP, RHBDL3, RHD, RHOBTB2, RHOBTB3, RHOT2, RILPL1, RITA1,
RMDN2, RMND1, RNF128, RNF139, RNF14, RNF146, RNF24, RNF34, RNF4, RNF44, ROPN1L, RP1L1, RPP25, RPRD2, RPS15, RRAGD, RRM1, RRP1B, RSBN1, RSPH1, RSPO1, RTL6, RTN3, RTTN, RUSC2,
SAFB2, SALL4, SAMM50, SCAMP1, SCN1B, SCN5A, SDC3, SDHA, SDHAF4, SDHC, SDHD, SEC31B, SEH1L, SELENOI, SEMA6C, SETD1B, SETX, SFMBT2, SFXN5, SGTA, SH2D4B, SH3BP1, SH3BP5L, SH3GL2, SH3GLB2,
SHANK3, SHISA2, SHISA3, SHMT1, SHROOM3, SIAH1, SIK2, SIPA1, SIPA1L1, SIRPA, SIRT3, SKA3, SLBP, SLC16A1, SLC16A10, SLC16A14, SLC22A7, SLC23A2, SLC25A10, SLC25A11, SLC25A12, SLC25A13, SLC25A15, SLC25A19, SLC25A3,
SLC25A36, SLC25A46, SLC27A3, SLC27A4, SLC29A1, SLC2A8, SLC30A2, SLC31A1, SLC35D4, SLC36A1, SLC3A2, SLC45A3, SLC4A8, SLC60A2, SLC6A17, SMAP1, SMARCB1, SMG5, SMG9, SMIM19, SMIM3, SMIM8, SMPDL3A, SMPDL3B, SMTNL2,
SMURF1, SNAI1, SNCB, SNRPN, SNTA1, SNX21, SNX3, SNX9, SOCS5, SOD2, SOS1, SOWAHA, SOWAHB, SOX13, SPA17, SPATS1, SPECC1, SPEG, SPG7, SPHK2, SPIN1, SPMIP6, SPPL2A, SPPL2B, SPRED2,
SPRING1, SPSB4, SPTBN2, SPTSSA, SRF, SRGAP1, SRRM2, SRSF2, SRXN1, SS18L2, ST14, ST3GAL5, ST6GAL1, ST6GALNAC1, ST8SIA1, STARD3NL, STARD5, STIM1, STMN1, STRBP, STRIP2, STT3B, STUM, STYXL2, SUCLA2,
SUCLG1, SUGT1, SULF1, SULT4A1, SUMO3, SUN3, SUSD2, SWAP70, SYCP1, SYCP3, SYN2, SYNGR1, SYNGR3, SYNJ2BP, SYT13, TAB1, TAMM41, TATDN2, TBC1D22A, TBC1D4, TBL3, TBX2, TCERG1, TCP11, TDH,
TEPSIN, TERB1, TESC, TESK1, TEX22, TEX264, TF, TFAM, TFAP2E, TFF3, TFPI, THAP1, THAP4, THBS1, THBS2, THOC7, TIMM10, TIMM17A, TIMM44, TIMM9, TIMP4, TIPARP, TLCD1, TLCD5, TLE6,
TM6SF1, TMCO4, TMEM106B, TMEM11, TMEM143, TMEM14C, TMEM151B, TMEM184C, TMEM218, TMEM229B, TMEM253, TMEM38B, TMEM41A, TMEM70, TMIE, TMX2, TNNI1, TNNI3, TNRC6C, TOB1, TOMM40, TOMM70, TP53BP2, TP53INP1, TP53INP2,
TPCN1, TPD52L2, TPI1, TPST2, TRAPPC10, TRARG1, TRIM25, TRIM27, TRIM35, TRIM6, TRIM62, TRIP13, TRIP6, TRIT1, TRMT1L, TRMT2B, TRPM4, TRPV4, TSLIG3C, TSPAN12, TSPAN32, TTC16, TTC19, TTC39C, TTC9B,
TTF2, TUBB3, TUBE1, TWNK, TXN2, TXNDC11, TXNL4A, UACA, UAP1L1, UBAC1, UBE2F, UBE2G1, UBE2I, UBE2M, UBE2R2, UBE2W, UBE3B, UBE3C, UBL7, UBQLN1, UBR2, UBR5, UBXN8, UCK2, UCKL1,
UCP2, UNC119B, UNG, UPP1, UQCR10, UQCR11, UQCRB, UQCRC1, UQCRC2, UQCRFS1, UQCRH, UQCRQ, URI1, UROC1, USP16, USP19, USP21, USP43, USP6NL, UTF1, VAMP2, VASH1, VCF1, VCL, VDAC1,
VDAC3, VEGFB, VPS51, VTA1, VWA3A, WBP11, WBP4, WDR18, WDR72, WDSUB1, WHRN, WIPI1, WNT10A, WTAP, WWC1, WWOX, WWP1, WWTR1, XPR1, XTBD1, XYLB, YBEY, YIF1B, YWHAB, YWHAG,
YWHAH, ZBTB4, ZBTB43, ZBTB7C, ZBTB8A, ZDHHC1, ZDHHC22, ZDHHC5, ZDHHC7, ZFAT, ZFP1, ZFP28, ZFP3, ZFP90, ZFR2, ZMYND11, ZNF106, ZNF235, ZNF341, ZNF367, ZNF438, ZNF513, ZNF574, ZNF598, ZNF644,
ZNF655, ZNF664, ZNF770, ZNF777, ZNF787, ZRANB2
